PMC9936149-Table 1.docx-0-KMT2B KMT2B
Homo sapiens, Enrichr library Rummagene transcription factors

Study: PMC9936149
Set type: gene sets mined from supplementary tables of open-access papers
Resource: https://rummagene.com/

Genes (105):
PARP2, MST1, PDPK1, MAP3K14, PAK1, MDM4, LATS2, NCOA3, PRKN, MAGI2, NOTCH1, PAX5, NF1, MAPKAP1, MSI2, LRRK2, MYCLP1, MAPK3, BORCS8-MEF2B, PBRM1, PARP1, LYN, PHOX2B, PEG3, KRAS,
LRP1B, PDCD1, NBN, MITF, PDCD1LG2, NRG1, NEGR1, NKX2-1, MLH1, NPM1, PIK3C2G, NCOR1, PDGFRA, PIK3C3, NFKBIA, MYCN, MEF2B, LATS1, MRE11, NOTCH4, MTOR, KMT2D, MSH2, MAP2K1, PDK1,
PARP3, NAT2, PGR, MAX, MAP4K1, MYOD1, MAP3K1, NUP93, MST1L, MAP2K4, KMT2C, MALT1, MED12, MPL, MAPK1, MYCL, MSH3, NAT1, MSI1, MAP3K13, NKX3-1, NTHL1, MSH6, NOTCH2, PIK3C2B,
LMO1, NTRK1, MDC1, MYO1B, MGA, NUF2, MST1R, NF2, MEN1, MAP2K2, PALB2, LZTR1, KNSTRN, OPRM1, MUTYH, PAK5, NTRK2, NRAS, PIK3CA, MCL1, PAK3, MET, MDM2, MYD88, NSD1,
PDPK2P, PDGFRB, NTRK3, NFE2L2, NOTCH3
